Gene list: di-n-propylphthalate
Species: Homo sapiens
Database: Harmonizome dataset CTD Gene-Chemical Interactions
Link: http://ctdbase.org/detail.go?type=chem&acc=C106479
Set type: chemical
Association: gene-chemical associations by manual literature curation
Measurement: association by literature curation

Genes (8):
ESR1, ESR2, HSD11B2, PPARA, PPARG, RXRA, RXRB, RXRG
